Organism: Homo sapiens
Source: miEAA, miRPathDB GO Cellular component mature

microRNAs (4):
- hsa-miR-320e
- hsa-miR-3064-5p
- hsa-miR-186-5p
- hsa-miR-3668

microRNA set: telomerase holoenzyme complex
